Organism: Rattus norvegicus
Source: Gene Ontology annotations
Aspect: biological process
Evidence codes: IEA electronic annotation; IMP mutant phenotype; ISO sequence orthology; ISS sequence or structural similarity; TAS traceable author statement

Genes annotated directly (6):
- ENSRNOG00000067941: involved in, IEA
- Cav1 (caveolin 1): acts upstream of or within, ISO | involved in, ISO
- Mapk3 (mitogen activated protein kinase 3): involved in, TAS PMID:19565474; IEA
- Pacsin2 (protein kinase C and casein kinase substrate in neurons 2): involved in, ISS; ISO
- Mapk1 (mitogen activated protein kinase 1): involved in, TAS PMID:19565474; IEA
- Mlc1 (modulator of VRAC current 1): involved in, IMP (occurs in astrocyte) PMID:19931615

GO term: caveolin-mediated endocytosis
An endocytosis process that begins when material is taken up into plasma membrane caveolae, which then pinch off to form endocytic caveolar carriers.
Identifier: GO:0072584
Synonyms: caveolae-dependent endocytosis; caveolae-mediated endocytosis; caveolin-dependent endocytosis
Parent terms: is a endocytosis; is a vesicle-mediated transport
